clathrin coat of trans-Golgi network vesicle
Nakaseomyces glabratus CBS 138, Gene Ontology annotations

A clathrin coat found on a vesicle of the trans-Golgi network.

Identifier: GO:0030130
Synonyms: clathrin coat of TGN vesicle
Parent terms: is a clathrin vesicle coat; part of Golgi apparatus; part of trans-Golgi network transport vesicle membrane
Aspect: cellular component
Evidence codes: IEA electronic annotation

Genes annotated directly (2):
- CAGL0I08833g: part of, IEA
- CAGL0A03718g: part of, IEA
